GO term: UDP-glucose transmembrane transport into endoplasmic reticulum
Species: Candida parapsilosis CDC317
Database: Gene Ontology annotations
Description: The directed movement of UDP-glucose from cytosol to endoplasmic reticulum.
Identifier: GO:0120112
Parent terms: is a UDP-glucose transmembrane transport; is a cytosol to endoplasmic reticulum transport
Aspect: biological process
Evidence codes: IEA electronic annotation

Genes annotated directly (1):
- HUT1 (Hut1p): acts upstream of or within, IEA
